Organism: Mus musculus
Source: miEAA, GO Annotations indirect mature

microRNAs (26):
- mmu-miR-1187
- mmu-miR-1198-5p
- mmu-miR-129-5p
- mmu-miR-297a-5p
- mmu-miR-297b-5p
- mmu-miR-297c-5p
- mmu-miR-329-3p
- mmu-miR-362-3p
- mmu-miR-466a-5p
- mmu-miR-466d-5p
- mmu-miR-466e-5p
- mmu-miR-466f-3p
- mmu-miR-466h-5p
- mmu-miR-466i-3p
- mmu-miR-466i-5p
- mmu-miR-466j
- mmu-miR-466k
- mmu-miR-466l-5p
- mmu-miR-466m-5p
- mmu-miR-466n-5p
- mmu-miR-466p-5p
- mmu-miR-466q
- mmu-miR-467f
- mmu-miR-511-3p
- mmu-miR-669f-3p
- mmu-miR-669m-5p

microRNA set: GARP complex binding (GO:0062069)
